CD200 UCa
Homo sapiens, Enrichr library Enrichr Users Contributed Lists 2020

Set type: gene lists contributed by users
Resource: https://maayanlab.cloud/Enrichr

Genes (90):
- MLANA (melan-A)
- KLHL5 (kelch like family member 5)
- ARHGAP24 (Rho GTPase activating protein 24)
- RRAGA (Ras related GTP binding A)
- DNHD1 (dynein heavy chain domain 1)
- DNAJC18 (DnaJ heat shock protein family (Hsp40) member C18)
- CYSLTR2 (cysteinyl leukotriene receptor 2)
- NAP1L1 (nucleosome assembly protein 1 like 1)
- APP (amyloid beta precursor protein)
- DPYSL2 (dihydropyrimidinase like 2)
- NAALADL1 (N-acetylated alpha-linked acidic dipeptidase like 1)
- ICAM1 (intercellular adhesion molecule 1)
- TGFBR1 (transforming growth factor beta receptor 1)
- MN1 (MN1 proto-oncogene, transcriptional regulator)
- CDC42EP3 (CDC42 effector protein 3)
- NAV1 (neuron navigator 1)
- SERPINE1 (serpin family E member 1)
- STX2 (syntaxin 2)
- DLC1 (DLC1 Rho GTPase activating protein)
- NT5E (5'-nucleotidase ecto)
- THBS1 (thrombospondin 1)
- HAUS6 (HAUS augmin like complex subunit 6)
- LPAR1 (lysophosphatidic acid receptor 1)
- GYPB (glycophorin B (MNS blood group))
- PEAR1 (platelet endothelial aggregation receptor 1)
- DENND5A (DENN domain containing 5A)
- AKT3 (AKT serine/threonine kinase 3)
- CERKL (CERK like autophagy regulator)
- FLI1 (Fli-1 proto-oncogene, ETS transcription factor)
- TRAM1 (translocation associated membrane protein 1)
- LIX1L (limb and CNS expressed 1 like)
- BTN2A2 (butyrophilin subfamily 2 member A2)
- GNB4 (G protein subunit beta 4)
- BTN2A1 (butyrophilin subfamily 2 member A1)
- BACH2 (BACH transcriptional regulator 2)
- OSTM1 (osteoclastogenesis associated transmembrane protein 1)
- GYPA (glycophorin A (MNS blood group))
- TPM1 (tropomyosin 1)
- REV3L (REV3 like, DNA directed polymerase zeta catalytic subunit)
- GNG2 (G protein subunit gamma 2)
- CCDC50 (coiled-coil domain containing 50)
- TRAM2 (translocation associated membrane protein 2)
- USP25 (ubiquitin specific peptidase 25)
- PSIP1 (PC4 and SRSF1 interacting protein 1)
- PDE4B (phosphodiesterase 4B)
- TLN1 (talin 1)
- SYNE1 (spectrin repeat containing nuclear envelope protein 1)
- SEMA6B (semaphorin 6B)
- SSH1 (slingshot protein phosphatase 1)
- TCF7L1 (transcription factor 7 like 1)
- CDK14 (cyclin dependent kinase 14)
- TIE1 (tyrosine kinase with immunoglobulin like and EGF like domains 1)
- LTBP1 (latent transforming growth factor beta binding protein 1)
- BCL2A1 (BCL2 related protein A1)
- CD300A (CD300a molecule)
- ELL (elongation factor for RNA polymerase II)
- MCFD2 (multiple coagulation factor deficiency 2, ER cargo receptor complex subunit)
- GYPE (glycophorin E (MNS blood group))
- BTN2A3P (butyrophilin subfamily 2 member A3, pseudogene)
- DOCK4 (dedicator of cytokinesis 4)
- GNG11 (G protein subunit gamma 11)
- KCNG2 (potassium voltage-gated channel modifier subfamily G member 2)
- KLHL9 (kelch like family member 9)
- RBMS2 (RNA binding motif single stranded interacting protein 2)
- ARHGAP31 (Rho GTPase activating protein 31)
- ETS1 (ETS proto-oncogene 1, transcription factor)
- CEP170 (centrosomal protein 170)
- STAT2 (signal transducer and activator of transcription 2)
- ANGPTL4 (angiopoietin like 4)
- F2R (coagulation factor II thrombin receptor)
- PPP2R3C (protein phosphatase 2 regulatory subunit B''gamma)
- FMNL3 (formin like 3)
- SYNPO (synaptopodin)
- IGFBP7 (insulin like growth factor binding protein 7)
- STARD13 (StAR related lipid transfer domain containing 13)
- SH2B3 (SH2B adaptor protein 3)
- CDK17 (cyclin dependent kinase 17)
- SRGN (serglycin)
- HSPA13 (heat shock protein family A (Hsp70) member 13)
- CSGALNACT2 (chondroitin sulfate N-acetylgalactosaminyltransferase 2)
- ARHGEF18 (Rho/Rac guanine nucleotide exchange factor 18)
- ANXA6 (annexin A6)
- SEC14L1 (SEC14 like lipid binding 1)
- PLEKHA4 (pleckstrin homology domain containing A4)
- NT5DC3 (5'-nucleotidase domain containing 3)
- SH3RF3 (SH3 domain containing ring finger 3)
- MYOZ3 (myozenin 3)
- TGFBR2 (transforming growth factor beta receptor 2)
- EPB41L2 (erythrocyte membrane protein band 4.1 like 2)
- PCGF6 (polycomb group ring finger 6)
